Organism: Rattus norvegicus
Source: Rat Genome Database disease ontology annotations
Evidence codes: ISO sequence orthology

Genes annotated directly (1):
- Zcchc8 (zinc finger CCHC-type containing 8): ISO from OMIM; ISO from ClinVar PMID:25741868

Disease: Pulmonary Fibrosis and/or Bone Marrow Failure Syndrome, Telomere-Related, 5
Identifier: DOID:9009112
Synonyms: PFBMFT5; Pulmonary Fibrosis and/or Bone Marrow Failure, Telomere-Related, 5; ZCCHC8-RELATED CONDITION
Parent terms: is a Pulmonary Fibrosis and/or Bone Marrow Failure Syndrome, Telomere-Related
